Set: PMC6813882-NIHMS1526297-supplement-2.pdf-22-NANOG NANOG
Species: Homo sapiens
Database: Enrichr library Rummagene transcription factors
Study: PMC6813882
Set type: gene sets mined from supplementary tables of open-access papers
Resource: https://rummagene.com/

Genes (26):
NIPSNAP1, NBAS, NKX2-8, NELL2, MT-ND2, NINL, NEFM, MT-ND4L, NCAPD3, NDUFB9, NFATC2, NDUFB11, NEUROD1, NBEAL2, NIPAL4, NFKBIZ, NECAP2, NLN, MT-ND5, NHLH1, NAPSA, NDUFS3, NAPRT, NDST2, NID2,
NFYA
